Panel: Diabetes Insipidus
Organism: Homo sapiens
Source: PanelApp Australia gene panels (green: diagnostic grade; amber: borderline; red: low evidence)
This gene panel contains genetic causes of diabetes insipidus, and was developed by the RMH Endocrine Genetics clinic.
Parent terms: is a Endocrine disorders; Renal and urinary tract disorders

Genes on the panel (3):
- AVPR2 (arginine vasopressin receptor 2): green, (x-linked; Diabetes insipidus, nephrogenic MIM#304800) PMID:1356229 PMID:20301356
- AVP (arginine vasopressin): green, (monoallelic; Diabetes insipidus, neurohypophyseal MIM#125700) PMID:6526016 PMID:1840604
- AQP2 (aquaporin 2): green, (both monoallelic and biallelic; Diabetes insipidus, nephrogenic MIM#125800) PMID:7524315 PMID:20301356
